SCF complex assembly
Gallus gallus, Gene Ontology annotations

The aggregation, arrangement and bonding together of a set of components to form the SKP1-Cullin/Cdc53-F-box protein ubiquitin ligase (SCF) complex.

Identifier: GO:0010265
Parent terms: is a protein-containing complex assembly
Aspect: biological process
Evidence codes: IBA biological aspect of ancestor; IEA electronic annotation

Genes annotated directly (2):
- CAND1 (cullin associated and neddylation dissociated 1): involved in, IEA; IBA
- CAND2 (cullin associated and neddylation dissociated 2 (putative)): involved in, IEA; IBA
